caveolin-mediated endocytosis
Canis lupus familiaris, Gene Ontology annotations

An endocytosis process that begins when material is taken up into plasma membrane caveolae, which then pinch off to form endocytic caveolar carriers.

Identifier: GO:0072584
Synonyms: caveolae-dependent endocytosis; caveolae-mediated endocytosis; caveolin-dependent endocytosis
Parent terms: is a endocytosis; is a vesicle-mediated transport
Aspect: biological process
Evidence codes: IEA electronic annotation

Genes annotated directly (2):
- CAV1 (caveolin 1): involved in, IEA
- PACSIN2 (protein kinase C and casein kinase substrate in neurons 2): involved in, IEA
